Organism: Homo sapiens
Source: KEA3, KinomeScan library
Content: kinases bound by a drug in KINOMEscan assays

Kinases bound (13):
ABL1, ALK, CAMK1, DCLK2, DSTYK, LRRK2, LTK, MAPK7, MK12, PLK4, PTK2B, ROS1, TTK

Set: ERK5-IN-1
